positive regulation of smooth muscle contraction
Gallus gallus, Gene Ontology annotations

Any process that activates or increases the frequency, rate or extent of smooth muscle contraction.

Identifier: GO:0045987
Synonyms: up regulation of smooth muscle contraction; up-regulation of smooth muscle contraction; upregulation of smooth muscle contraction
Parent terms: is a regulation of smooth muscle contraction; is a positive regulation of muscle contraction
Regulates: positively regulates smooth muscle contraction
Child terms with annotated genes: positive regulation of uterine smooth muscle contraction (2); positive regulation of gastro-intestinal system smooth muscle contraction (1)
Aspect: biological process
Evidence codes: IBA biological aspect of ancestor; IDA direct assay; IEA electronic annotation

Genes annotated directly (3):
- NMU (neuromedin U): involved in, IDA PMID:1788145
- EDN3 (endothelin 3): involved in, IBA
- EDN2 (endothelin 2): involved in, IBA

Genes annotated directly: involved in, IEA (4):
- SRF (serum response factor)
- CHRM3 (cholinergic receptor muscarinic 3)
- CTTN (cortactin)
- MYOCD (myocardin)

Further genes annotated to more specific terms (3):
- GPER1 (G protein-coupled estrogen receptor 1)
- OXTR (oxytocin receptor)
- SPX (spexin hormone)
